# abnormal fontanelle morphology

Organism: Mus musculus (genes given as human orthologs)
Source: Harmonizome dataset MPO Gene-Phenotype Associations
Set type: phenotype
Association: gene-phenotype associations from phenotyping studies of knockout mice
Measurement: association by various assays depending on phenotype

any structural anomaly in the membranous interval at the margins of cranial bones in neonates (Mammalian Phenotype Ontology, MP_0000084)

Genes (18):
- TFPI (tissue factor pathway inhibitor)
- CREBBP (CREB binding lysine acetyltransferase)
- SIK3 (SIK family kinase 3)
- MSX1 (msh homeobox 1)
- MKS1 (MKS transition zone complex subunit 1)
- ATF4 (activating transcription factor 4)
- RUNX2 (RUNX family transcription factor 2)
- BNC2 (basonuclin zinc finger protein 2)
- DNMT3B (DNA methyltransferase 3 beta)
- THRA (thyroid hormone receptor alpha)
- THRB (thyroid hormone receptor beta)
- RPS6KA3 (ribosomal protein S6 kinase A3)
- MMP14 (matrix metallopeptidase 14)
- DLX5 (distal-less homeobox 5)
- LMX1B (LIM homeobox transcription factor 1 beta)
- ATR (ATR checkpoint kinase)
- CTSK (cathepsin K)
- TGFB2 (transforming growth factor beta 2)

Link: http://www.informatics.jax.org/searches/Phat.cgi?id=MP:0000084
